GO term: U2-type catalytic step 2 spliceosome
Species: Candida albicans SC5314
Database: Gene Ontology annotations
Description: A spliceosomal complex that contains the U2, U5 and U6 snRNPs bound to a splicing intermediate in which the first catalytic cleavage of the 5' splice site has occurred. The precise subunit composition differs significantly from that of the catalytic step 1, or activated, spliceosome, and includes many proteins in addition to those found in the U2, U5 and U6 snRNPs.
Identifier: GO:0071007
Synonyms: major catalytic step 2 spliceosome
Parent terms: is a U2-type spliceosomal complex; is a catalytic step 2 spliceosome
Aspect: cellular component
Evidence codes: IBA biological aspect of ancestor

Genes annotated directly: part of, IBA (5):
SYF1, CAALFM_C210810WA, CAALFM_C303330CA, SNU114, CAALFM_C111280WA
